Organism: Mus musculus
Source: DIANA-TarBase v9

Targets supported by HITS-CLIP (1):
Pigm

microRNA: mmu-miR-135a-5p
